Kinome_1127
Homo sapiens, DSigDB

Evidence: kinase inhibitor profiling, Roche panel

Targets (1):
- RPS6KB1 (ribosomal protein S6 kinase B1): Ki 3.98107 nM
